GO term: vacuolar protein processing
Species: Candida albicans SC5314
Database: Gene Ontology annotations
Description: Protein processing that takes place in the vacuole. Most protein processing in the vacuole represents proteolytic cleavage of precursors to form active enzymes.
Identifier: GO:0006624
Parent terms: is a protein processing
Aspect: biological process
Evidence codes: IBA biological aspect of ancestor; IMP mutant phenotype

Genes annotated directly (3):
- CAALFM_C101950CA (uncharacterized protein): involved in, IBA
- ENV7: involved in, IBA
- VPS34 (phosphatidylinositol 3-kinase): acts upstream of or within, IMP PMID:11223944
